# Wnt signaling pathway

Organism: Homo sapiens
Source: Human Protein Atlas

Genes (194):
FZD3, DVL3, CCN4, CPZ, RYK, ZBED3, CALCOCO1, RSPO1, WNT5A, CSNK2A2, FZD10, CCNY, RECK, FZD9, PRKAA1, SFRP2, DACT3, SFRP4, OTULIN, USP34, CTNND2, AMER1, GRK6, TLE2, NXN,
FZD7, WNT4, DVL2, DIXDC1, TRABD2A, ROR2, BRD7, DVL1, GSK3A, TNKS2, RSPO4, TNIK, WNT11, WNT3A, WWOX, PORCN, CYLD, HBP1, CTNNB1, LGR4, FZD8, WNT6, C12orf43, CDC73, CSNK1A1L,
HIC1, WNT8A, LEO1, GRK5, TMEM131L, SOX17, RSPO3, RNF146, LZTS2, LRP4, TMEM88, SPIN1, CDK14, TLE1, TLE5, LMBR1L, MARK1, WNT1, WNT5B, WNT9B, GSK3B, FRZB, DRAXIN, CSNK1A1, MCC,
XIAP, TMEM170B, MACF1, LEF1, AXIN2, KLHL12, FRAT1, KREMEN2, ZNRF3, FAM53B, AMOTL2, MARK2, NDP, KREMEN1, WNT3, LGR6, AMOTL1, PIAS4, NKD2, NPHP3, FRAT2, WNT10A, RNF138, WNT2, TLE4,
DKK1, WNT7A, PRKAA2, CCDC88C, DKK3, SFRP1, APCDD1, WNT2B, HMGXB4, PAF1, CSNK2A1, CTNND1, TLE3, TNKS, RTF1, NDRG2, WIF1, ADGRA2, PKD1, CTNNBIP1, WNT10B, CSNK1G2, LRRFIP2, DISC1, BCL7B,
CHD8, TCF7L1, NLK, AMFR, ZRANB1, DAAM2, HHEX, DAB2, TRABD2B, NOTUM, BCL9, CSNK2B, BTRC, SBNO1, LRP5, AXIN1, FZD1, SFRP5, PTK7, ROR1, TCF7L2, DACT1, FZD5, MESD, WNT16,
APC2, TMEM198, CTR9, UBAC2, SOSTDC1, DKK4, FZD2, WNT9A, WLS, FZD4, CSNK1G3, SHISA6, FZD6, RNF43, CSNK1D, DAAM1, NKD1, PYGO2, SENP2, AMER2, TAX1BP3, SKIC8, LRP6, GID8, WNT8B,
VAX2, ZBTB33, FBXW11, AMER3, TCF7, NHERF1, INVS, DDIT3, CCAR2, RSPO2, DKK2, CSNK1G1, SOST, TGFB1I1, FBXW4, WNT7B, APC, FERMT2, PYGO1
